GO term: 1-phosphatidyl-1D-myo-inositol 4,5-bisphosphate metabolic process
Species: Rattus norvegicus
Database: Gene Ontology annotations
Description: The chemical reactions and pathways involving 1-phosphatidyl-1D-myo-inositol 4,5-bisphosphate.
Identifier: GO:1902633
Synonyms: 1-phosphatidyl-1D-myo-inositol 4,5-bisphosphate metabolism
Parent terms: is a glycerophospholipid metabolic process
Child terms with annotated genes: 1-phosphatidyl-1D-myo-inositol 4,5-bisphosphate catabolic process (1); 1-phosphatidyl-1D-myo-inositol 4,5-bisphosphate biosynthetic process (5)
Aspect: biological process
Evidence codes: ISO sequence orthology

Genes annotated directly (2):
- Pitpnm1 (phosphatidylinositol transfer protein, membrane-associated 1): involved in, ISO
- Tnfaip8l3 (TNF alpha induced protein 8 like 3): involved in, ISO

Further genes annotated to more specific terms (6):
- Synj1 (synaptojanin 1)
- Pitpnc1 (phosphatidylinositol transfer protein, cytoplasmic 1)
- Pip4k2b (phosphatidylinositol-5-phosphate 4-kinase type 2 beta)
- Pip4k2a (phosphatidylinositol-5-phosphate 4-kinase type 2 alpha)
- Pitpnm2 (phosphatidylinositol transfer protein, membrane-associated 2)
- Pip4k2c (phosphatidylinositol-5-phosphate 4-kinase type 2 gamma)
